Organism: Homo sapiens
Source: Enrichr library lncHUB lncRNA Co-Expression
Set type: genes whose expression correlates most with the named gene across public RNA-seq samples
Resource: https://amp.pharm.mssm.edu/lnchub/

Genes (100):
ADAMTS14 CERCAM NTMT2 COL6A3 P3H1 LRRC17 LYZL1 COL1A2 MMP11 PXDN COL3A1 EPYC ITGB5 P4HA1 COPZ2 CGB3 OLFML2B FN1 LGALS1 MXRA5 CMTM3 MMP14 SEC23A PAGE5 PANX3
COL12A1 MXRA8 ITGA11 CCN4 HSF2BP COL6A2 GPX8 AEBP1 CHSY3 BGN PLPP4 ADAM12 IKBIP FKBP7 PDGFC UBTD2 YIPF5 OSTC THY1 COL11A1 ZNF469 ASPN ANTXR1 ISLR CALU
RUNX2 PDGFRB BMP1 TEX29 P4HA2 MMP2 DIRC1 LOXL2 CORIN CHSY1 COL6A1 PRRX1 LOX ADAMTS2 FAP MAFB COL10A1 C1QTNF6 PLOD2 CTHRC1 THBS2 GXYLT2 SERPINH1 GLT8D2 COL1A1
COL5A1 COL8A2 NUAK1 SPARC PODNL1 POSTN MRC2 OMD TPM4 ADAMTS12 CALHM5 TICAM2 COL5A2 RCN3 INHBA COL5A3 HTRA1 LUM SEC24D RIN2 LOXL1 LRRC15 P4HA3 CDH11 SRPX2

Gene set: LINC01929
